Set: phospholipid transporter activity (GO:0005548)
Species: Caenorhabditis elegans
Database: WormEnrichr library GO Molecular Function GeneRIF
Set type: genes linked to the term through PubMed papers that mention both

Genes (14):
acs-1 ced-1 ced-7 cnt-1 cup-4 dnpp-1 gon-2 gtl-1 num-1 sorf-1 sorf-2 tat-1 ttr-52 wah-1
